# PD231318

Organism: Homo sapiens
Source: Probes & Drugs

Targets (5):
- AMPC: biochemical pActivity 5.45
- IMPA1 (inositol monophosphatase 1): biochemical pActivity 4.55
- RXFP1 (relaxin family peptide receptor 1): biochemical pActivity 4.4
- LMNA (lamin A/C): biochemical pActivity 5.0
- L3MBTL1 (L3MBTL histone methyl-lysine binding protein 1): biochemical pActivity 4.4
